PROMAZINE
Homo sapiens, Probes & Drugs

Targets (57):
- LMNA (lamin A/C): biochemical pActivity 4.45
- HRH1 (histamine receptor H1): antagonist; biochemical pActivity 8.51; cellular pActivity 8.46
- LEF: biochemical pActivity 4.8
- DRD1 (dopamine receptor D1): biochemical pActivity 5.97; cellular pActivity 5.76
- HIF1A (hypoxia inducible factor 1 subunit alpha): biochemical pActivity 4.95
- PMP22 (peripheral myelin protein 22): biochemical pActivity 4.07
- DRD5 (dopamine receptor D5): biochemical pActivity 5.24
- HTR7 (5-hydroxytryptamine receptor 7): biochemical pActivity 5.67
- CHRM2 (cholinergic receptor muscarinic 2): biochemical pActivity 6.0; cellular pActivity 6.18
- MTOR (mechanistic target of rapamycin kinase): cellular pActivity 4.8
- TSHR (thyroid stimulating hormone receptor): biochemical pActivity 7.4
- PDR5: biochemical pActivity 4.95
- OPRK1 (opioid receptor kappa 1): biochemical pActivity 5.7
- CYP1A2 (cytochrome P450 family 1 subfamily A member 2): biochemical pActivity 5.55
- ADRA1D (adrenoceptor alpha 1D): cellular pActivity 8.05
- HTR1A (5-hydroxytryptamine receptor 1A): biochemical pActivity 5.36; cellular pActivity 5.41
- ADRA1B (adrenoceptor alpha 1B): biochemical pActivity 8.22
- ADRA2C (adrenoceptor alpha 2C): biochemical pActivity 6.09; cellular pActivity 7.02
- NPSR1 (neuropeptide S receptor 1): biochemical pActivity 5.0
- SCN3A (sodium voltage-gated channel alpha subunit 3): biochemical pActivity 5.27
- KCNH2 (potassium voltage-gated channel subfamily H member 2): biochemical pActivity 5.09
- HRH2 (histamine receptor H2): biochemical pActivity 6.96; cellular pActivity 5.54
- SCN2A (sodium voltage-gated channel alpha subunit 2): biochemical pActivity 5.27
- ADRA1A (adrenoceptor alpha 1A): antagonist; biochemical pActivity 7.82; cellular pActivity 6.85
- DRD3 (dopamine receptor D3): antagonist; biochemical pActivity 6.8; cellular pActivity 6.93
- KDM1A (lysine demethylase 1A): biochemical pActivity 5.33
- HTR5A (5-hydroxytryptamine receptor 5A): biochemical pActivity 6.08
- HTR2A (5-hydroxytryptamine receptor 2A): antagonist; biochemical pActivity 7.36; cellular pActivity 7.64; drug target
- PDE3A (phosphodiesterase 3A): biochemical pActivity 4.82
- PRNP (prion protein (Kanno blood group)): cellular pActivity 5.3
- CHRM4 (cholinergic receptor muscarinic 4): biochemical pActivity 5.84; cellular pActivity 6.95
- ADRA2A (adrenoceptor alpha 2A): biochemical pActivity 5.3; cellular pActivity 6.68
- THPO (thrombopoietin): biochemical pActivity 4.9
- SCN1A (sodium voltage-gated channel alpha subunit 1): biochemical pActivity 5.27
- DRD4 (dopamine receptor D4): biochemical pActivity 6.26
- TPR (translocated promoter region, nuclear basket protein): biochemical pActivity 4.23
- CHRM1 (cholinergic receptor muscarinic 1): antagonist; biochemical pActivity 5.92; cellular pActivity 6.62
- HTR2B (5-hydroxytryptamine receptor 2B): biochemical pActivity 6.72; cellular pActivity 6.46
- DRD2 (dopamine receptor D2): antagonist; biochemical pActivity 6.52; cellular pActivity 6.54
- KDM4E (lysine demethylase 4E): biochemical pActivity 4.4
- HTR2C (5-hydroxytryptamine receptor 2C): antagonist; biochemical pActivity 6.82; cellular pActivity 7.14
- CHRM5 (cholinergic receptor muscarinic 5): binding agent; biochemical pActivity 6.23; cellular pActivity 7.26
- MAPT (microtubule associated protein tau): biochemical pActivity 4.7
- SLC6A2 (solute carrier family 6 member 2): biochemical pActivity 7.06; cellular pActivity 7.89
- TP53 (tumor protein p53): biochemical pActivity 5.0
- HTR6 (5-hydroxytryptamine receptor 6): biochemical pActivity 6.62; cellular pActivity 6.73
- ADRA2B (adrenoceptor alpha 2B): biochemical pActivity 7.0; cellular pActivity 7.91
- CYP2C19 (cytochrome P450 family 2 subfamily C member 19): biochemical pActivity 5.1
- CHRM3 (cholinergic receptor muscarinic 3): biochemical pActivity 5.92; cellular pActivity 6.72
- SLC22A1 (solute carrier family 22 member 1): cellular pActivity 4.76
- MALT1 (MALT1 paracaspase): biochemical pActivity 5.42
- SIGMAR1 (sigma receptor chaperone 1): cellular pActivity 6.76
- SLC6A4 (solute carrier family 6 member 4): biochemical pActivity 5.06; cellular pActivity 7.2
- OPRM1 (opioid receptor mu 1): biochemical pActivity 5.36
- ADRB2 (adrenoceptor beta 2): biochemical pActivity 5.12
- CYP2D6 (cytochrome P450 family 2 subfamily D member 6 (gene/pseudogene)): biochemical pActivity 6.95; cellular pActivity 6.52
- GFER (growth factor, augmenter of liver regeneration): biochemical pActivity 5.89
